Organism: Gallus gallus
Source: miRDB v6.0
Method: targets predicted by MirTarget, scored from 50 to 100; a score above 80 is most likely real

Predicted targets, score 80 to 90 (24):
PIP5K1C, GPR35, PFN2, PPP1R8, WNK1, MAEL, ADAMTS18, ATP6V0C, TMX1, SETDB1, SLC6A4, OSBPL3, DOK2, PNOC, PLEKHD1, SCO2, LSM12, GATA5, LOC769223, PSD2, H4C35, PRTFDC1, REEP2, KRT9

Predicted targets, score 90 to 100 (5):
AK6, CMTR1, DPF2, NFASC, SLC2A2

Transcript models since retired from RefSeq, score 80 or more (16):
- XM_015298908
- XM_015293738
- XM_015298911
- XM_015298912
- XM_003641328
- XM_421181
- XM_015287588
- XM_004934926
- XM_015298905
- XM_015293739
- XM_015298904
- XM_015280051
- XM_015298910
- XM_015296342
- XM_015298909
- XM_015298907

microRNA: gga-miR-12246-5p
